Organism: Homo sapiens
Source: ChEA3 tissue library, heart
Content: genes co-expressed with the factor in samples of this tissue

Co-expressed genes (300):
PANK3, CEP192, ZNF644, ZNF451, MIB1, SMAD5, ZFP82, LTN1, ARL5B, ZNF426, STAG1, CNTLN, N4BP2, DENND4C, ANGEL2, HACE1, PTBP2, ZNF510, ZNF254, RSBN1, PTAR1, CCDC88A, ZNF780A, CEP290, MAGI3,
ZNF12, NUP58, TASOR, MLH3, MIER3, MPHOSPH9, TBC1D31, ZFP14, EIF4B, PIK3C3, PDS5B, IKZF2, KIAA1586, RANBP17, ZMYM1, ZNF654, ZNF627, PMS1, LRP6, RAPGEF6, KLF12, ZSCAN12, ZNF678, GPSM2, ATAD2B,
HLTF, ZBTB10, CCNT2, SIKE1, SPICE1, ERCC6L2, CSRNP3, FAM135A, ATF2, NBAS, ZNF518B, SLF1, ZNF33B, ZMYM4, SPATA7, JMJD1C, INTS2, ESCO1, SETX, TUT4, ZNF418, CENPC, BIRC6, ZNF614, TRAPPC8,
MAPK8, TPP2, SP4, WDR35, MAP3K2, ZNF776, ATM, IREB2, VPS54, U2SURP, SMARCAD1, BMPR1A, EEIG2, TBC1D32, TOP2B, SWT1, CEP162, CDKAL1, MIS18BP1, RBAK, TTC21B, KCTD3, ICE2, BARD1, ZBTB41,
AASDH, HFM1, MAN1A2, NUDT21, HECTD2, ZNF606, RALGPS2, BDP1, MYO9A, TMTC3, ETNK1, SELENOI, UBR1, ZNF850, ZNF250, WDFY3, ZFYVE16, MRPL42, MBTD1, ZNF551, ZBTB34, CEP57, GPRASP3, ZNF138, ZFX,
FEM1B, TP53BP1, CEP70, BLTP3B, ZNF141, NCBP1, UBXN7, QSER1, ELMOD2, ZRANB3, ATF7IP, ZNF420, ARFGEF1, CEP350, SMAD2, MKLN1, ZNF354C, ZNF268, TBL1XR1, FANCL, CNTRL, ZNF557, ZNF480, GPATCH2, MMP16,
ZDBF2, ZNF594, HAUS6, ZNF737, IFT88, RANBP2, UBR5, TPR, LEMD3, PYGO1, APAF1, DYNC2H1, CRYBG3, ANKRD26, KLHL15, LCORL, USP1, LIN54, FAM111B, BLTP1, LIN7C, ZNF33A, SF3B1, LNPK, PXYLP1,
TNKS, ZNF84, ZBTB6, FNIP1, ARHGAP12, CTNNB1, PAN3, ARHGAP5, GTF3C3, FOCAD, RNGTT, RBM26, SYDE2, CEP44, MSH3, LMBR1, NRIP1, ADGRL3, PKN2, ZNF197, THOC1, EXOC5, ERBB4, ZNF836, KLHL23,
SRBD1, PIK3R4, CNOT6, ZNF431, PCM1, CRNKL1, CMTR2, ATL2, LRPPRC, UBA6, MANEA, ARID2, NUFIP2, ELF2, ZNF107, ZNF616, GEMIN5, ADGRL2, CNOT10, SMC6, SUCO, THUMPD1, PIBF1, FIGNL1, DHX40,
ZNF782, VMA21, CDK14, ZNF501, MED23, ZNF329, TRPM7, CEP43, ZBTB44, ATP11B, SENP5, RNF138, RBM27, ZNF700, DMXL2, ZGRF1, WDR36, PUS7L, SLC5A3, USP45, XRCC2, LRRC40, RTTN, HECTD1, POMK,
CDK6, PALS1, ICE1, TXNDC16, ESCO2, SCAF11, SNX13, MAP3K4, ZFP62, BAG4, YOD1, LIFR, DOP1A, KMT5B, ETAA1, ZFP1, SCAF8, TAF2, OSBPL8, SACS, SOX5, ZNF615, MCM9, KIAA1143, ZNF772,
MAP4K3, SLC30A6, CSNK1G3, KIF20B, WDR75, CEP295, XPO1, CHD6, RP11-313J2.1, APC, ZNF214, ZNF14, TOPBP1, DDX6, PWWP2A, ZNF805, TFAM, ZNF28, NEDD1, ZNF681, MYNN, KBTBD7, ZNF146, AGPS, RIT1

Transcription factor: RLF (RLF zinc finger)
